Cell type: CD4+ T cell, Blood, Undefined
Species: Homo sapiens
Database: CellMarker 2.0
Cell Ontology: CL:0000624
Papers: SARS-CoV-2-Encoded MiRNAs Inhibit Host Type I Interferon Pathway and Mediate Allelic Differential Expression of Susceptible Gene. Frontiers in immunology 2022 (PMID 35003084)
Tissue: Blood
Condition: Undefined

Marker genes (5):
- IRF7 (interferon regulatory factor 7): experiment (PMID 35003084)
- IRF9 (interferon regulatory factor 9): experiment (PMID 35003084)
- OAS1 (2'-5'-oligoadenylate synthetase 1): experiment (PMID 35003084)
- OAS2 (2'-5'-oligoadenylate synthetase 2): experiment (PMID 35003084)
- STAT2 (signal transducer and activator of transcription 2): experiment (PMID 35003084)
